Gene list: Metastatic Dermatofibrosarcoma Protuberans
Species: Homo sapiens
Database: Harmonizome dataset DisGeNET Gene-Disease Associations
Link: https://www.disgenet.org/browser/0/1/0/C3665732
Set type: disease
Association: gene-disease associations curated from genetic association studies
Measurement: genetic association by data aggregation from genome-wide association and other genetic association studies

Genes (11):
- CD34 (CD34 molecule)
- COL1A1 (collagen type I alpha 1 chain)
- EIF4EBP1 (eukaryotic translation initiation factor 4E binding protein 1)
- EML4 (EMAP like 4)
- ERG (ETS transcription factor ERG)
- MAD2L1 (mitotic arrest deficient 2 like 1)
- MXI1 (MAX interactor 1, dimerization protein)
- PDGFB (platelet derived growth factor subunit B)
- SMN1 (survival of motor neuron 1, telomeric)
- SMN2 (survival of motor neuron 2, centromeric)
- TP53 (tumor protein p53)
